# UDP-N-acetylglucosamine transmembrane transporter activity

Organism: Schizosaccharomyces pombe
Source: Gene Ontology annotations
Aspect: molecular function
Evidence codes: IBA biological aspect of ancestor

Enables the transfer of a UDP-N-acetylglucosamine from one side of a membrane to the other. N-acetylglucosamine is a substance composed of N-acetylglucosamine, a common structural unit of oligosaccharides, in glycosidic linkage with uridine diphosphate.

Genes annotated directly (1):
- yea4 (NST UDP-N-acetylglucosamine transporter): enables, IBA

Identifier: GO:0005462
Parent terms: is a pyrimidine nucleotide-sugar transmembrane transporter activity
